Organism: Homo sapiens
Source: Probes & Drugs

Targets (11):
- ADRA1D (adrenoceptor alpha 1D): biochemical pActivity 5.43
- ADRB2 (adrenoceptor beta 2): biochemical pActivity 4.55; cellular pActivity 4.41
- ADRA2C (adrenoceptor alpha 2C): biochemical pActivity 7.7
- CYP3A4 (cytochrome P450 family 3 subfamily A member 4): biochemical pActivity 4.5
- ADRA2A (adrenoceptor alpha 2A): biochemical pActivity 7.7
- ADRA1A (adrenoceptor alpha 1A): biochemical pActivity 5.43
- HSD17B10 (hydroxysteroid 17-beta dehydrogenase 10): biochemical pActivity 5.7
- ADRA2B (adrenoceptor alpha 2B): biochemical pActivity 7.7
- ADRB1 (adrenoceptor beta 1): biochemical pActivity 4.62
- ADRA1B (adrenoceptor alpha 1B): biochemical pActivity 5.43
- CHRM1 (cholinergic receptor muscarinic 1): biochemical pActivity 4.95

Compound: PD180454
